Organism: Danio rerio
Source: FishEnrichr library Anatomy GeneRIF
Set type: genes linked to the term through PubMed papers that mention both

Genes (16):
- eaf1 (ELL associated factor 1)
- foxo3b (forkhead box O3b)
- gata1a (GATA binding protein 1a)
- gja1b (gap junction protein alpha 1b)
- haus3 (HAUS augmin like complex subunit 3)
- hey2 (hes related family bHLH transcription factor with YRPW motif 2)
- irf8 (interferon regulatory factor 8)
- LOC101885606 (uncharacterized LOC101885606)
- metap2b (methionyl aminopeptidase 2b)
- mmp2 (matrix metallopeptidase 2)
- mmp9 (matrix metallopeptidase 9)
- myb (MYB proto-oncogene, transcription factor)
- sae1 (SUMO1 activating enzyme subunit 1)
- spi1b (Spi-1 proto-oncogene b)
- tal1 (T-cell acute lymphocytic leukemia 1)
- znf574 (zinc finger protein 574)

Set: blood vessel
